# Basal Cell Nevus Syndrome

Organism: Homo sapiens
Source: Harmonizome dataset DisGeNET Gene-Disease Associations
Set type: disease
Association: gene-disease associations curated from genetic association studies
Measurement: genetic association by data aggregation from genome-wide association and other genetic association studies

Genes (70):
ALDH1A1 APC BAP1 BAX BCL2 CCDC6 CCNB1 CCND1 CYP1A1 CYP2B6 CYP2D6 DCTN6 DMPK DSG2 F9 FAS GAS1 GC GLB1 GLI1 GLI2 GPC3 GSTM1 GSTT1 HLA-DRB1
HPSE IFI27 KRT14 LATS1 LMNA MAP3K1 MC1R MIB1 MKI67 MMP3 MYC NCAM1 NF1 PCNA PDPN PI3 PSMD9 PTCH1 PTCH2 PTH PTPN3 RAB23 RET ROR2 SHH
SLC2A1 SLC2A3 SMO STK11 SUFU SUMO2 SUMO3 TAC1 TACR1 TAS2R38 TGFBR1 TICAM2 TMED7 TMED7-TICAM2 TP53 TP63 XRCC6 ZFHX4 ZMPSTE24 ZNRD2

Link: https://www.disgenet.org/browser/0/1/0/C0004779
